Disease: Mandibular Diseases
Species: Homo sapiens
Database: Rat Genome Database disease ontology annotations
Description: Diseases involving the MANDIBLE.
Identifier: DOID:9006309
Synonyms: Mandibular Disease
Parent terms: is a Jaw Diseases
Child terms with annotated genes: Retrognathia (122); Prognathism (1); Mandibular Neoplasms (4); Craniomandibular Disorders (27)
Evidence codes: EXP inferred from experiment

Genes annotated directly (2):
- MMP2 (matrix metallopeptidase 2): EXP from CTD PMID:19070762
- ZMPSTE24 (zinc metallopeptidase STE24): EXP from CTD PMID:12913070

Further genes annotated to more specific terms (151):
ACTB, ADAMTS3, ADAMTS5, ANKH, ANKRD11, APC, ARFGEF1, ARID1B, ARID5B, ASH1L, ASXL1, ASXL3, ATF6, ATP7A, BAZ2B, BCL11B, BECN1, BRAF, C2CD3, CACNA1A, CASK, CASP12, CC2D1A, CC2D2A, CCDC174,
CDK13, CHD7, CLPB, COL1A1, COL2A1, COMMD8, COMT, CREBBP, CTCF, CTNNB1, CTSK, CTU2, CUL4B, CYP11B1, DDIT3, DDX3X, DEFB1, DEFB4A, DLL4, DOCK1, ECEL1, EFTUD2, EIF2AK3, EP300, EPG5,
ERF, ERN1, FAS, FAT4, FBN1, FCGR3A, FGD1, FGFR1, FGFR2, FLNB, FRMPD4, FRYL, GJA1, GNAO1, GRK5, GSTM1, HIF1A, HNRNPU, HSPA5, HUWE1, IFT54, IQGAP1, KCNK9, KDM3B, KIF11,
KIF21A, KMT2C, KMT2D, LBR, LEO1, MAGEL2, MAP1LC3A, MAP1LC3B, MAP3K7, MAP4K3, MBTPS2, MT-TL1, MTOR, MTRR, MYCN, MYO7A, NALCN, NBAS, NEXMIF, NPC1, NSD1, NSD2, NUDT2, PAFAH1B1, PHIP,
PNKP, POLG, PPP2R1A, PQBP1, PRMT9, PRRX1, PTPN11, PURA, RAF1, RBBP5, RPS6, RSF1, RUNX2, SCN2A, SETD5, SF3B4, SHOX, SIN3A, SKI, SLC25A46, SLC2A1, SLC2A10, SMARCA4, SMC1A, SMPD4,
SOS1, SOX11, SPOP, SURF1, TANC2, TCF20, TCOF1, TMEM208, TNF, TP63, TPM3, TRIO, TRMU, TSC1, TSC2, TSPEAR, TUBA1A, UNC80, UTP20, VPS13B, WBP11, WDR35, WNK3, WNT1, ZMIZ1,
ZNF292
